Organism: Homo sapiens
Source: ChEA3 tissue library, all tissues
Content: genes co-expressed with the factor in samples of this tissue

Co-expressed genes (300):
FMNL1, SMAP2, ARHGAP45, NBEAL2, VSIR, WAS, ADGRE5, AKNA, GRK2, ARHGAP30, MYO1F, ABTB1, ARHGEF1, ZDHHC18, SUN2, NADK, CSF2RB, PIK3CD, WIPF1, XPO6, CORO1A, GPSM3, UNC13D, ARRB2, FPR1,
ABCA7, ARAP1, TNFRSF10C, NFAM1, R3HDM4, PBX2, TXNIP, CYTH1, CXCR1, RIPOR2, HLA-B, HLA-E, ADAM8, ATG16L2, RASGRP2, PLCB2, EVI2B, ICAM3, CXCR2, GMIP, FGD3, CEACAM3, P2RY13, ARHGAP9, CDC42SE1,
HCLS1, IKZF1, KLF13, LRCH4, NLRC5, CCDC88B, GLT1D1, STAT6, ARHGAP4, RGS14, MMP25, LILRB3, DOCK8, IL17RA, VASP, SELPLG, APBB1IP, GRK6, LCP1, DPEP2, THEMIS2, FPR2, RNF166, HLA-C, CSK,
NCF1B, RASSF5, ARHGAP27, ALOX5, TYK2, EHBP1L1, ADGRG3, CFP, CSF3R, APOBR, LRRC25, VNN2, NCF2, HLA-A, SIPA1, STK40, TREML2, TMC8, TGFB1, SSH2, HCK, ARHGAP25, C11orf21, FRAT1, RASGRP4,
NLRP1, FGR, WDTC1, SIRPB1, MOB3A, TMC6, DENND4B, ATP2A3, TLR8, PTPRC, LYN, ITGAX, FAM157A, DOK3, PROK2, MAP3K3, SLC12A6, ADCY7, GNAI2, EFHD2, TAGAP, DOCK2, RASAL3, SH3BP1, FAM78A,
LSP1, CYTH4, SIGLEC5, CTDSP1, MNDA, SPI1, DYSF, YPEL3, SIRPB2, SELL, MCL1, RASSF2, PTK2B, BTN3A1, ADGRE3, LILRA2, RIN3, STXBP2, PPP1R18, FOXO4, TRAPPC14, ELF4, LILRA1, PREX1, JAML,
FCGR3B, NCF1, IL6R, BCL6, CCR3, TMEM71, MXD1, TRANK1, SHKBP1, ITGAL, SLC12A9, PPM1F, HRH2, CPPED1, RPS6KA1, NCF4, AC018755.18, MYO1G, SORL1, FAM53B, PSD4, PTPN6, TLN1, STAT5A, PARVG,
JAK3, HDAC7, IL16, ETS1, TCIRG1, PACS1, FLOT2, TBC1D10C, EML3, TLR9, AP5B1, RNF149, AQP9, FKBP8, RASA3, LAPTM5, SLC6A6, DNM2, PSTPIP1, RP11-206L10.2, DENND1C, KLF2, RAC2, RARA, DEF6,
FFAR2, RHOG, PRKCD, SECTM1, LITAF, MYO9B, CARMIL2, RNF44, CD3E, PTAFR, CD37, NOP53, PPM1M, CTSS, LFNG, LILRA6, FYB1, CD53, NCKAP1L, SBNO2, COTL1, PRKCB, TLR6, RBL2, SIGLEC14,
IQSEC1, ACAP1, AOAH, TNFRSF1B, GIMAP1-GIMAP5, PIK3R5, NIBAN1, SASH3, MSRB1, NOD2, LCP2, CTB-133G6.1, KDM6B, S1PR4, MLLT6, DCAF15, CCDC69, PICALM, DOCK11, SLC45A4, CCND3, SAP25, ZAP70, TLR2, HCG27,
IFITM2, ARHGEF18, NCF1C, PPP6R1, INPP5D, MYD88, CD300LB, DDX17, LIMD2, DENND3, MAN2A2, IRF1, ARHGEF2, DGKZ, CARD11, STK10, CR1, C5AR1, PIM1, TRAPPC10, ADGRE2, PRMT2IP, TLR1, CSNK1G2, TAP1,
TREM1, LENG8, MPEG1, SEMA4D, ISY1-RAB43, ITM2B, FBRS, BTN3A3, TMEM154, TMEM164, FRAT2, RASSF3, CHST15, PLBD1, PLXNC1, KIAA0040, CORO7, FCN1, TRIM25, GCA, APOBEC3A, MEGF9, LRP10, TFEB, TEP1

Transcription factor: STAT5B (signal transducer and activator of transcription 5B)
